MEIS2 (Meis homeobox 2)
Homo sapiens, ChEA3 tissue library, all tissues

Content: genes co-expressed with the factor in samples of this tissue

Co-expressed genes (300):
PKNOX2 CDIN1 INS NOVA1 SLC30A8 MEIS1 BMP5 ROBO1 CLASP2 VCAN SCG3 XPR1 CSRNP3 FAT3 SCGN KCNMB2 GRIA2 FXYD2 PTPRD CNR1 PAK3 RBFOX2 ROBO2 SLC4A8 ERO1B
ZKSCAN1 MPPED2 MAP2 RAB3C HMGCLL1 TBC1D24 UNC80 ADGRL3 SCG5 KALRN LRP1B CPE KATNAL1 TNKS FOXG1 CXXC4 CH17-140K24.5 PLCXD3 RAB3B MTCL3 RIN2 TTC3 MBD5 FAM171B CADPS
BEX1 ADCYAP1 TENM4 NRXN1 DCX PCSK1 KIDINS220 TSPYL1 MAPK10 PALS2 SYT14 SAMD12 ZC2HC1A ANO5 SRGAP3 NEUROD1 KAT6B NEXMIF PTEN MYEF2 LINC02210 TP53BP1 EGR1 ELAVL4 LBX1
ZDHHC2 KIF21A ABCC8 PCDHA14 DACH1 CDH8 BEX2 PDZD8 RGPD5 MAP1B KIF5C NREP ANKRD36 CEP170 AKAP6 NBEA CELF3 ZNF292 GAD2 MYO3A ST8SIA2 DPYSL2 DENND5B CRMP1 ETNK1
RP3-403A15.5 LRCH2 SORBS2 RAB33B RUFY3 SETBP1 ZBTB20 INS-IGF2 BRWD1 RPS6KL1 SHISAL2B TUSC3 PGAP1 PTPRN2 CDC42BPA CPLANE1 POU3F3 FAXC PCLO WNT4 BBIP1 FAT4 ENPP2 G6PC2 FNBP1L
CCDC181 ARHGEF9 KIF26B SEC22B HUNK PTPRN TRIM2 PDX1 CTNNA2 ZSCAN30 ENTPD3 TULP4 PCM1 IAPP NFASC SLC29A4 ATRX SEPTIN3 ZNF540 SAR1B SOX5 CNTNAP5 SMAD9 KCNK3 MAFA
PAK5 NKX2-2 SYT11 MAGI2 PCMTD1 NEBL ASXL3 TAOK1 CHD9 FZD3 KIFAP3 PDK1 FTO C14orf132 ZFHX4 AP3B2 GNG4 PLEKHH2 FMN2 CAMSAP2 CELSR3 NCAM1 INSM1 DCHS1 PPY
SLC5A7 MYT1L TCF12 PHIP NOL4 MYT1 PAX6 PPP1R9A MAP6 TECRL MYO6 NKAIN3 PLXNA4 GLI3 MOB1B PHF21B RP11-460G11.2 MXRA7 IP6K2 RALGAPA1 LIN7C OPRD1 SLC8A1 ODF2L LYSMD1
FER1L5 SCN3A EPM2AIP1 RNFT2 RGS17 APC FSIP2 SNCAIP ATCAY LSAMP TLX1 POGZ GNAS EPHA3 CNTN5 NR2E1 GSTO2 ZNF704 FBN2 RP11-33B1.1 CACNA2D1 CEP89 ZNF737 ASB3 KIF1B
CSMD3 MAP3K13 CACNA1C NALF1 ARMCX4 PLAGL1 XKR4 TUBA1A SKIDA1 TSPAN7 GPR173 INTU BMPR2 EPB41L4A SESTD1 DIP2C NF1 SHC2 AKT3 MIB1 SDHCP4 IFT81 ZNF462 ANKS1B ZDBF2
ST8SIA3 SCRN1 FER RP11-646I6.3 PCDHA10 TMED4 AKR1B15 MEIS3 AKAP9 CHGB RIMKLA TANC2 POU3F2 SLC36A4 MAGI1 ZNF483 SLC2A13 PTPN3 SGIP1 ERC1 CADM1 CACNA1D CEP97 ZNF91 LIMCH1
UNC5D NAV1 SRRM4 TRIM46 ALPK2 FSD1L REV3L FAM228B LRRC49 MRLN FBXL2 RRAGD KDM5B ZNF621 PDS5B NSD3 THAP5 TOR1AIP2 ST18 SEC11C DAAM1 HADH ACVR2B KLHL28 MCF2L2
